# SP600125

Organism: Homo sapiens
Source: KEA3, KinomeScan library
Content: kinases bound by a drug in KINOMEscan assays

Kinases bound (75):
AAK1, ANKK1, AURKC, BMP2K, BMPR1B, BMPR2, CAMK1, CAMK1D, CAMK1G, CAMKK2, CDK16, CDK7, CHEK2, CHUK, CLK2, CSNK1D, CSNK2A1, DAPK1, DAPK2, DAPK3, EIF2AK2, GAK, IKBKB, IKBKE, KC1G1,
KKCC1, MAPK10, MAPK8, MARK4, MINK1, MK09, MK12, MKNK2, MP2K1, MP2K2, MP2K3, MP2K4, MP2K6, MYLK, MYLK4, NEK1, NEK2, NUAK2, PHKG2, PIM1, PIM3, PLK4, RIOK1, RIOK3, RIPK4,
ROCK2, RPS6KA1, RPS6KA2, RPS6KA4, RPS6KA5, RPS6KA6, SRPK1, SRPK3, STK11, STK16, STK17A, STK24, STK25, STK26, STK38L, TAOK1, TAOK3, TEC, TLK2, TNIK, TNK1, TTK, ULK1, ULK2, ULK3
